Disease: distal arthrogryposis type 1C
Species: Homo sapiens
Database: Rat Genome Database disease ontology annotations
Description: A distal arthrogryposis type 1 characterized by congenital contractures, scoliosis, and short stature that has material basis in heterozygous or homozygous mutation in the MYLPF gene on chromosome 16p11.2.
Identifier: DOID:0112190
Synonyms: DA1C
Parent terms: is a autosomal genetic disease; is a distal arthrogryposis type 1
Evidence codes: IAGP association of genotype and phenotype

Genes annotated directly (1):
- MYL11 (myosin light chain 11): IAGP from ClinVar; IAGP from OMIM; IAGP from ClinVar PMID:25741868
